RLF (RLF zinc finger)
Homo sapiens, ChEA3 tissue library, colon

Content: genes co-expressed with the factor in samples of this tissue

Co-expressed genes (300):
SIRT1, KLHL15, ZNF184, ZBTB11, FBXO33, FNIP1, RANBP6, CCNT1, ZNF597, TAF4B, RLIM, WDR47, TENT4B, ZNF92, BAZ1A, SDE2, SAMD8, HSF2, PPP4R2, SPTY2D1, PPIL4, ATP6V1A, RBBP5, SBNO1, ULBP3,
RRN3, AMD1, MEX3C, FOXN2, HOMER1, SMARCA5, DIS3, RBM27, GAS2L3, PLLP, CHD1, INTS2, SMU1, ADNP2, ZNF77, NUP58, SNIP1, MATCAP2, RP11-1035H13.3, TRAPPC8, FANCM, DDX3X, CCSAP, WAPL, SPATA31H1,
ARL13B, RANBP2, ZNF143, AASDH, RBAK, ZNF473, GTF2B, GAPVD1, MORC3, ZSCAN12P1, EXOC8, ZNF878, PALS2, YME1L1, NOCT, ZNF670, SUPV3L1, PMS2P6, CAMSAP1, POLR1F, PUM1, HBS1L, DNAJA1, GPBP1, RP11-728K20.1,
TRIM23, OSBPL8, IFNWP2, RAPGEF6, G3BP2, POLR2B, DIPK2A, NUTM2E, RSL24D1, NKRF, RNMT, RPSAP61, SMG1P2, ZNF410, ZRANB1, DBR1, ZSCAN21, ZNF236, TWF1P1, ZNF263, SLCO1B7, DNA2, HSPA4, RPL4P6, ZNF286A,
ZBED6, NUP98, RYBP, RP11-355O1.7, SOCS7, RAET1L, CHD8, SNX25, B3GALNT2, TFRC, ZBTB41, PRKCI, TEX10, KIDINS220, MAN1A2, KATNA1, AHCTF1, CNTF, EIF2S1, ZNF800, RP11-849F2.7, SOCS5, UBA6, CCDC126, AGTPBP1,
PURB, NKIRAS1, IFITM10, PIP5K1A, CCDC138, LRRC37A15P, TMX2P1, MASTL, ZNF124, MSH4, RPL32P29, SAR1A, LIN54, EIF4B, PITHD1, THAP9, ATG16L1, TRIM33, TOPORS, CEP192, NUP133, TMEM81, NUP153, TIGD3, SNX16,
UBR1, TNPO1, GATC, TMEM38A, CDC14B, ZMYM1, CDKL4, AFF4, PKDREJ, ZBTB43, ANKRD42, ABL2, HSP90AA6P, ERCC6L, ARPP19, ETF1, SREK1IP1, PCDHAC1, TNFRSF10D, RP11-342M1.6, HRNR, GUCY2D, TGS1, ZNF451, GPR75,
CFAP161, EIF4BP7, PRX, FANCB, EEF1A1P4, APPBP2, SETD3, NUTM2F, CFAP53, ZNF165, ZNF485, FBXO28, TYW1B, KRTDAP, CCDC121, MOB1B, SLC38A2, CFAP45, TBK1, AL513412.1, DLX2, AC096949.1, RPS6KB1, LRRC58, SMARCAD1,
ATP6V1H, PLEKHA8, RP11-125O5.2, RSL1D1, ATP6V1C1, TMEM64, GPR156, ACTR8, YTHDC1, MAP3K4, CLTC, TNKS2, MTF2, SLC7A5P1, RSBN1, ZFX, CBX8, CD55, DCDC2B, CDK13, NOC3L, CCNC, ATP6V1E1P1, ZNF204P, DDX21,
NIPA1, CCSER1, ZNF510, DPY19L1P2, RBBP6, TRIM37, RNF148, ZBTB46, ZBTB35, ZBTB6, ZNF79, VRK1, KANSL2, TCF20, SNRNP48, RABEP1, ARG2, RPL26, BZW1P2, FUT5, RPSAP52, MOAP1, SLC6A3, RP11-102M11.1, SLC25A52,
PCDHA8, CSNK1A1, KLHL11, CDK19, KLHL28, RP11-723O4.6, AC024937.2, ABCE1, PRMT9, CFAP43, ZNF644, DDX6, NBAS, HSPD1P10, TBC1D15, PCF11, MED6, DCTN4, ZKSCAN5, ESF1, ZNF443, CBARP, KPNA4, CDCA2, CCNB1IP1P1,
RIMBP3C, GZF1, RFC1, MED13, INO80, TXNDC16, B3GNT4, UBXN7, ULBP1, LTN1, TRAPPC6B, TYW1, BAG4, YWHAQP7, TMEM38B, RPS27P29, H2AZ2, AP1G1, ZKSCAN4, POLH, UHMK1, RPL6, HIPK4, BTAF1, H2AC25
